Organism: Homo sapiens
Source: Harmonizome dataset GO Biological Process Annotations 2015
Set type: biological process

Genes (11):
BCHE, CYP1A2, CYP2D6, CYP3A4, CYP3A5, DDC, NAMPT, NAPRT, PTGIS, PTGS2, TH

Gene set: alkaloid metabolic process
The chemical reactions and pathways involving alkaloids, nitrogen containing natural products which are not otherwise classified as peptides, nonprotein amino acids, amines, cyanogenic glycosides, glucosinolates, cofactors, phytohormones or primary metabolites (such as purine or pyrimidine bases). (Gene Ontology, GO_0009820)
Link: http://amigo.geneontology.org/amigo/term/GO:0009820
